GO term: defense response to other organism
Species: Macaca mulatta
Database: Gene Ontology annotations
Description: Reactions triggered in response to the presence of another organism that act to protect the cell or organism from damage caused by that organism.
Identifier: GO:0098542
Parent terms: is a defense response; is a response to other organism
Child terms with annotated genes: defense response to protozoan (7); xenophagy (2); defense response to symbiont (502)
Aspect: biological process
Further genes annotated only to more specific terms: 506
Evidence codes: IEA electronic annotation

Genes annotated directly (2):
- IRF8 (interferon regulatory factor 8): involved in, IEA
- LYST (lysosomal trafficking regulator): involved in, IEA
